# combined oxidative phosphorylation deficiency 46

Organism: Homo sapiens
Source: Alliance of Genome Resources disease annotations
Evidence codes: IAGP association of genotype and phenotype

A combined oxidative phosphorylation deficiency that has material basis in homozygous or compound heterozygous mutation in the MRPS23 gene on chromosome 17q22.

Associated genes (1):
- MRPS23 (mitochondrial ribosomal protein S23): implicated, IAGP

Identifier: DOID:0112115
Synonyms: COXPD46; MRPS23-related condition
Parent terms: is a autosomal recessive disease; is a combined oxidative phosphorylation deficiency
